Organism: Homo sapiens
Source: miEAA, miRTarBase mature

microRNAs (48):
- hsa-miR-3065-5p
- hsa-miR-381-3p
- hsa-miR-2115-3p
- hsa-miR-603
- hsa-miR-3941
- hsa-miR-539-5p
- hsa-miR-3605-5p
- hsa-miR-466
- hsa-miR-3678-3p
- hsa-miR-214-3p
- hsa-miR-33b-3p
- hsa-miR-186-5p
- hsa-miR-362-3p
- hsa-miR-2392
- hsa-miR-497-5p
- hsa-miR-4316
- hsa-miR-543
- hsa-miR-1185-5p
- hsa-miR-580-3p
- hsa-miR-151a-3p
- hsa-miR-181a-5p
- hsa-miR-129-5p
- hsa-miR-1294
- hsa-miR-8485
- hsa-miR-3679-5p
- hsa-miR-2467-3p
- hsa-miR-7-2-3p
- hsa-miR-210-3p
- hsa-miR-106b-5p
- hsa-miR-548c-3p
- hsa-miR-1-3p
- hsa-miR-361-5p
- hsa-miR-1193
- hsa-miR-7-1-3p
- hsa-miR-300
- hsa-miR-5003-5p
- hsa-miR-33b-5p
- hsa-miR-329-3p
- hsa-miR-98-3p
- hsa-miR-16-1-3p
- hsa-miR-4672
- hsa-miR-6793-3p
- hsa-miR-6743-3p
- hsa-miR-33a-5p
- hsa-miR-206
- hsa-miR-15a-3p
- hsa-miR-4257
- hsa-miR-32-5p

microRNA set: TWIST1
